Organism: Homo sapiens
Source: Harmonizome dataset CCLE Cell Line Gene Expression Profiles
Set type: cell line
Association: gene-cell line associations by differential expression of gene across cell lines
Measurement: gene expression by microarray

High expression (295):
CCL18, LGI3, RTN4RL1, GAL3ST4, SAMD4A, STXBP6, MCOLN3, GPAT4, KIAA1549L, ACP5, STYX, IL17D, DNAI3, FMOD, ASB11, SSH1, RASSF3, MYO5A, PLBD2, TBC1D19, MYH10, FGL2, DYDC2, LINC00189, GPM6B,
MAGEC2, DSTYK, GCM2, CYP2U1, SFTPC, PTGR3, APOLD1, COX7B, ZNF295-AS1, ANO4, CERT1, OSTM1, SPSB1, ETV5, OSBPL1A, PNLIP, SLC25A5, SLC1A4, RCVRN, TRPM1, CTSK, IDI2-AS1, TDRD3, IL1RAPL1, CHL1,
ASB9, ATOX1, SGCD, AP1S2, ATP7A, TSHZ1, RCN2, ENTHD1, GNPTAB, GOLGA7B, PPP2R2A, C8orf48, SLC35B4, CADM1, MLEC, FGFBP2, SELENON, DCT, MAP3K11, GNG2, SLC18B1, EXTL2, TPMT, GARRE1, SPRED1,
FAM89A, ZNF106, LIPA, MAT1A, ALX1, ADAMTS17, CYCS, SOX5, PPY, BAALC, TTC19, C1orf216, HELZ, RAB38, APOO, KIF17, ANGPT2, ADAM19, GAS7, MYOZ2, HMG20B, SECISBP2L, KAT2B, TF, LONRF1,
EGFEM1P, CPQ, TARS3, CLN8, PAX3, GAPDHS, C10orf90, NUDT4, LINC00520, SPARCL1, LOC441601, PLP1, MIMS1, DSCR8, LINC00310, SLC35F1, RLN3, SEMA4F, LINC00470, LRMDA, UTP20, NPTX1, MMAB, PIGA, AMMECR1L,
GPNMB, UBL3, POFUT1, MMACHC, LHFPL3, KLF9, STX8, G3BP1, PRKD1, DNAH6, NEIL2, LINC00589, ST8SIA1, PDIA3, OMP, CLDN11, MAGEC3, CHST11, PMP22, ZNF280A, SYCP3, BACE2, LHFPL2, MLANA, ANK3,
MFSD12, ATP4B, PKHD1, VAMP5, CA5B, COL6A6, PHLDA1, VEGFB, SLC23A2, LINC00518, TNFRSF14, TYR, ZNF706, ATPAF2, SDCBP, RPL23AP32, TEX41, SPATS1, NME8, LAMP2, DIPK1C, SPANXA2-OT1, BBS5, NHSL1, SLC16A6,
LURAP1, MAGI2-AS3, C3orf70, FARP2, ZNF827, KCNA2, LRRTM4, HCG22, SHISAL1, BSN-DT, MOSPD2, DUSP4, VPS13D, DPY19L3, ASB4, TMEM201, AKAP6, ANKS1A, SEMA5A, COX5B, MC1R, CRISPLD1, TP53INP2, ANKRD52, DYNLL2,
CTSB, MAGT1, GMPR, PWP1, MCC, LYST, SNRPB2, SLC19A2, TMBIM4, ENDOD1, TRIM63, LOC100505498, NTM, CHRM1, CTSA, LOC100505592, FLCN, CABLES1, CRHR2, SUSD5, CLCN4, GAS2L3, IGF1, EDNRB, LOXL3,
PLSCR4, POGLUT3, RENBP, SLC47A1, SLC35E3, GNS, SORBS2, TMEM147, PTPRZ1, ATP1B3, ACSM1, CBR1, TYRP1, CAPN3, TCFL5, ABCG5, SESN3, RPN2, INPP4B, KCNJ13, FEM1B, B3GALT1, FMN1, VPS37A, TBK1,
STK32B, NCK2, DHX33, C21orf91, RHOQ, MITF, GPR143, TANGO2, C2CD2, ICOS, GGCX, FOXD3, KANK1, TSPAN11, SPTSSA, RAB9A, IFI6, SYCE1, ART3, HTR2B, GPR137B, PLPPR4, IRS2, CTSF, TANC1,
FLT1, SGK1, ATP6V1B2, CHL1-AS2, UNC119B, MAK16, FRG2C, ZC3H4, SLC45A2, LINC02905, GARNL3, SLC4A3, QDPR, SHROOM4, LRRK2, SNX21, LRRFIP2, SHC4, NSG1, PSMB5

Low expression (288):
ART5 EZR ZNF740 ARLN SNORD8 TAL2 HHLA1 LOC100652999 PGBDF PRDX1 KLK3 MT3 NEURL3 LDLR CRB2 COL8A2 LOC729296 LINC01547 N4BP3 TFAM ODC1 CCDC60 LOC375196 SNHG5 TAFAZZIN
WTAP DPY30 CHST8 SMPDL3B FBXL19-AS1 RPL8 KCTD16 LRG1 ZNF474 TCF15 CPA6 TIMD4 NOTCH4 TMEM258 ZNF839 PHYHIP CNOT8 RBM22 TDP2 PHGR1 TUBGCP2 ILDR1 SERPINA7 ADH1B CLCN1
SLC13A4 RAB26 PHKB MMP11 RAB10 A4GALT AOC4P PLB1 SAXO5 HDGF LSM6 PSORS1C2 DHX38 COX4I2 PMCHL2 GLI4 CACNG7 PDC MRPL33 P4HTM KRT13 LOC100506797 PHF20L1 GJC2 LIMS2
LY6G5B SARNP DDX23 TRIM41 GARIN5A SLC38A1 TTTY5 COL20A1 C1RL-AS1 LOC100129617 CLSTN3 LOC100507054 EIF2A TUBA4B NLRP10 ATP5IF1 OCIAD1 SNX22 DNMT3L H2AC4 C19orf47 ZNF35 LOC100506107 MED6 TMEM92
POLR2J4 CDCA7L CNR1 RPS14 CD52 TSHZ2 FCRL2 ALDH3A1 TP53AIP1 ANKRD40CL SLCO2A1 RAP1GAP2 BTF3P11 RSPRY1 LOC729164 CMIP SLC16A11 PPWD1 BMP10 SIGLEC17P CACUL1 TPD52L3 SGF29 TMEM79 POU4F3
HTR1A RECQL5 PFDN1 RXRB CC2D1A ATF1 FAM9A SIGLEC10 NPIPB15 HEYL IKZF5 SUMO4 INSM2 ISOC1 BAIAP3 FAM186B WFDC12 SH3TC1 DAXX KDM8 BARHL1 SOHLH1 DRC1 ALDOC HMCN2
MKS1 TMEM203 LOC100505711 DPM2 ABCD4 NLE1 PXT1 CLUHP3 PTPA KY C11orf40 LOC145845 H4C4 GPR17 PSMD3 STH PPFIA2 NR2E1 MAF1 TTC7A RPAP3 OR7A17 SYN1 MED24 CYP11A1
LOC100506431 AKAP8L KLC4 LOC100507351 DRD5 BCAS4 BOLL MARCHF6 SNAPC5 LOC100505710 PRB4 PNP DHX8 CLEC1B DKK4 ZCRB1 SLC19A3 DPH5 HLA-DOA HID1 TBX4 ZNF208 ARMC7 HSP90AB1 LINC02210
BRINP3 TIFAB KRTAP1-5 CRYBA4 ITGA7 TRAPPC9 LINC02716 CD207 TARS1 RMND5B NAPSB CALCRL IARS1 PRPF4 KIAA1755 DPH7 FAM120AOS EZHIP KRABD1 USH1G MRPL18 LOC100506497 ST6GALNAC4 AARSD1 TPBG
HMGN4 TMEM59L C17orf78 TMED8 HTR3B C22orf31 DNAJC7 METTL25B BRD2 IKZF2 CLPX ACP1 UBE2E2 CRACDL TREM1 PTGER2 SF3B6 MAPK15 LATS1 CFAP45 AKAP19 PSTPIP1 SPOP POLR1H PICSAR
SH2D4A ORC2 PLA2G2D RHOV KRTAP3-3 SLC25A39 MRPL10 CHST7 TMEM129 ARF6 CD6 ILF2 GMNC GTPBP2 SLC38A2 FSIP2 CDKN2AIP PSMA3 SNW1 PBLD SLC39A2 TRMT11 SLC1A6 NFATC4 ODAD2
ZG16B CENPBD1P PRSS37 NUP188 B3GALT5 ASIC2 ANAPC10 CFTR RBP5 HNRNPA1 LRRN2 TRPV6 ANP32B

Gene set: COLO783
